Organism: Homo sapiens
Source: Harmonizome dataset Allen Brain Atlas Adult Human Brain Tissue Gene Expression Profiles (part 1 of 2)
Set type: tissue
Association: gene-tissue associations by differential expression of gene across tissues
Measurement: gene expression by microarray

High expression (3502):
LINC00615 TCF15 SGCA ZNF419 SRGAP2C MAN1B1 HDHD5-AS1 BEST3 AAAS SSPOP PCDHAC1 TRIM7 SNAI2 STPG4 DELE1 S100A7 SPTBN5 INTS4P1 GJB5 ECHDC2 IPO5P1 DENND5B ST20 KRT34 CHRNA6
SLC4A5 PRSS30P LSMEM1 GLIS1 MOB3C ATP6V1G2 BDKRB1 SLC9A5 P3H4 LOC649305 INTS4P2 IFNE LOC441722 HCG27 PDC QRICH2 GPR27 TNNC1 DOP1B UPP1 ABCA7 LOC256374 CHSY1 FDXR ATP23
ATP8B2 GP6 ZNF205-AS1 KLHL34 ITGB1BP2 ARAP3 AFMID BCAT2 LOC151174 USP44 CYP2E1 TMED4 GGA2 ZIM2 LINC01341 P4HA3 RPL18AP3 ORAI2 GIPC3 OPLAH ZNF556 INTS6L RFC4 LOC100130285 ERCC6L2-AS1
CHRNA10 TFAP2E ELK3 LINC00029 F2 SMARCB1 MPV17L ESYT3 SNHG12 LOC100133315 POLH KHDC3L PDZK1 NOAZFP CES3 ADARB1 BRD1 ACSF2 FAM117A ZNF394 PRDX3 ZNF774 GCK AFG2B SLC25A41
PLAC8L1 MED7 HEATR4 AS3MT REV3L HS3ST1 SNHG29 SEC24A PDSS1 SLC37A1 KRT19 KDM6B SLC24A5 TRIR ADAMTS16 STAT2 ETV2 ZNF527 HEATR3 PCDHGB8P AKT1 PIGH PPP1R15B LOC401010 SLC2A14
LYSET KANSL1 MKNK1 CDC23 DROSHA CUX1 LOC442572 DND1P2 SLC5A5 KLC3 MACO1 C3orf18 TTI2 LRCH1 BIRC5 NUPR2 CENATAC SPMIP10 TMEM229B SMPDL3B FRY BNIPL DHDDS LINC01003 TMEM253
MICAL2 MROH8 ZNF124 CPT1B EIF2S3 LOC283588 RYK CROCCP2 SFI1 ENO3 LOC728175 C1orf162 N4BP3 ST20-AS1 PUS3 CHRNB3 MADCAM1 IL16 COL28A1 CD70 AOC2 GPLD1 IGLL3P IL11 MPP3
LAMB2P1 PARD6B HCG4 VHLL NR6A1 UQCC4 LAMC1 FAM241B LOC440461 FANCD2 COX19 CLEC4G H2BW2 METTL24 HILPDA PRORSD1P SEC22B ZGRF1 ARHGEF39 BMS1P20 C8orf58 NDUFA10 EIF3A SNRPN DDX11
CPLX4 SRSF9 JAML CCDC59 UNG COG3 DNASE1L2 TRIM72 COG7 FGF17 LAT SYF2 ANKS6 ABT1 FBXL6 YRDC RTL1 MED6 C8G LINC01530 GRK4 OTX2 ATP4A LPCAT3 MB21D2
ASPSCR1 LRRC47 C16orf86 DEDD MRS2 TGM1 TMEM237 PRC1 ABCC5 MST1P2 SPINT1 SCAND2P SPDYE3 WHAMMP3 ENPP3 RPP14 CLEC16A LEAP2 LOC100132705 PDK1 INO80D CNNM4 ZNF543 H2BW4P TENT4A
C11orf68 CPAP CIDEB CLUH ANKRA2 TTC21B KCNK9 NXPH4 LRRC74BNL LOC100133920 SLC39A1 ESPNL MGC16142 PTGER1 TBCK SF3B1 IGSF9B EDEM3 LOC253842 BCL6 SIDT1 SPATA20 BSDC1 STAG3L2 U2SURP
LINC01089 RHBG SLC10A5 SH2B2 GNPNAT1 FAM76B SLC25A44 MYO5C KMT5C INO80C RPS7 BBC3 GBGT1 UHRF2 ZNF132 NSUN5P2 ZNF329 BCL7A MPP4 RUMY4 SPON2 DOT1L MRPL43 PTPRB VCAN
TRIM67 MASP2 RDH13 VIT ATXN7 ICMT-DT PRH1 ZSCAN10 MICALL2 SRD5A2 TBCCD1 BMP4 DONSON MLH1 HSPB7 COLQ ZNF827 CTAG1B RPGR BRME1 ZNF544 KRT10 DNAJC17 TSC22D3 HSD11B2
LUC7L3 ZNF76 CTBP2P4 CHRNE ALAS1 FBXL22 SP9 TRIM32 APRG1 FKBP7 HES7 LOC284837 VHRT CLCNKB TBC1D22B LOC100287525 LOC441204 MARS2 NFATC3 YIPF7 PRAG1 SIRAL2 VMA12 SPDYE5 SLC29A2
TOB2 NOC2L ANKRD6 LOC100128239 DSCC1 PLGLB1 RANBP10 TBC1D31 BDKRB2 RPS6KL1 AVIL B3GALNT2 ELP6 ZNF385D SF1 EBF1 ZDHHC2 SYT14 LOC114224 ZNF696 RPL22 HSD17B1 CLCNKA PIGZ ARSJ
PCGF2 NOXA1 GPR171 AXIN2 GLIDR STK31 GUSB MUTYH BCL2L15 CBR3 SFXN3 ITGA2B GFOD2 SULT1A2 SSU72 ZNF256 LOC730183 ZNF836 MED26 LOC391322 LOC171391 GLYCTK UCK1 INSR SYT12
SEMA3G ARFGAP3 LOC729409 RNF115 GNE ZNF347 KLHL28 PPP1R3F LOC100130357 TOE1 ELL SMNDC1 LOC731157 LINC01205 INSL3 VN1R1 SPRY2 MTG2 GFOD3P NUP107 LINC01560 SOCS1 B3GNT3 ANKRD23 THAP7-AS1
C2orf68 GPR68 SKOR1 IRF6 GFPT2 DMPK IL7 CNPY4 L3HYPDH PABIR1 TRIB3 THSD1 PCDHGA11 CCL27 SLC2A11 CDKL4 RIPPLY2 BARHL2 PRSS33 RFLNB TMEM102 RBM25 TRIM26 LINC01000 SLC9A3-OT1
ZNF442 LOC729732 ABCC10 FANCE KRT31 HFM1 UBXN7 SND1-IT1 CEP192 TMSB15A SMYD4 ZSCAN23 CRIP3 TNRC6C GRB7 LRRC37A17P SHMT1 XKR8 ACAP1 TOP3A P2RX4 SPOCD1 PPARGC1B FAM131C MAP3K21
LOC100506282 RHPN2P1 WDR33 TXNRD2 FBXW10 NGFR DNMT3B DMC1 FEM1A TIMM22 PYM1 CTBP2 RPL3 B4GALT1 NISCH PSPN TRMT9B IBTK SULT1A4 CTNNBIP1 RPP21 KRTAP5-3 ZNF273 CALML6 RNF152
DRICH1 DGCR8 FLYWCH1 SEC31B RBM14 NDP SYNGR1 C11orf52 ZXDB ZNF618 ZCWPW1 SEL1L3 DNA2 H2BC18 NEMF RALGPS1 KRTAP10-1 RNFT1 ZFAND2B METTL3 ZBTB39 SLC46A2 MARCHF8 TAB1 STK11IP
OXCT2 SNORD22 TLE2 PRRC1 SAMD14 RPL17 TRIM52 NRXN2 HNRNPA2B1 WDCP MRPL39 TUBD1 MEN1 FBXL12 EXOSC7 TAF5 SAPCD1 NR4A2 CCDC154 FGFRL1 CCDC18 ARHGEF10L ZBTB46 PCIF1 ZNF322
CMTM7 MST1R SRGAP2 TXN2 ABCB8 NRDE2 SLC19A2 CD40 LINC01011 KLF13 U2AF1 GALNT12 DNMBP SLC35E4 RPS3A LINC00900 SPDYE1 MIRLET7BHG PATJ UGCG CALHM1 PCBP2 NIBAN3 C10orf95 TUG1
BICRAL ZNF426 PDLIM2 PURB CGGBP1 MPZL3 USP22 VSIG8 NELFCD POPDC2 AMY1B COL6A1 ZKSCAN7 AGBL3 DDX27 DTX2P1-UPK3BP1-PMS2P11 DDX19B LOC150776 HECTD1 LOC642661 DMTF1 WDSUB1 LIN52 PLXNA2 BCL2L1
SENP1 CRYGS NME6 DNAH10 UAP1 GLCE RADIL C15orf61 AMMECR1L CNKSR1 DDX39B PRIMPOL RBM12 TLE5 PRKRIP1 HELQ NSFP1 LCN8 PROCA1 LOC554206 ATXN2L ZNF767P METTL22 OSGEPL1 L1TD1
RRAGD MC1R HYLS1 ING3 MRPL45 CLK4 INO80 CAPN10 NUP188 TRMT11 FTSJ1 AP1G2 ALG6 DCPS AP5B1 TOPORS OGT WDR82 SLC25A42 FAM220A MROH1 NHLH2 ZBTB6 CAPN15 ORC6
NOL12 FAM13A-AS1 MYRFL MACROH2A1 IMMP1L PIP5K1B NRK FLJ42627 MAGI1 LYPLA1 TMEM177 IDI2 MTO1 PIK3R3 QTRT1 RPUSD3 BAHCC1 DPH7 NPIPB8 CCDC142 GRK5 ACBD6 TNRC6B OIP5-AS1 ZNF418
ST7 PMS2P10 NOXO1 CDH18 OR1F1 HOGA1 TLX3 SELENOO GADD45G FOSL1 TFAM EGFL8 ZNF77 TSEN2 RNF112 GABPB1-AS1 SYCP2L MORC2-AS1 SMIM8 HPDL ZNF630 DPF3 EXO5 FBXW10B ARNT
COMMD5 ODF2 SLC25A34 WDR59 VARS2 ZNF506 ZNF655 CICP26 EIF3L CES2 LIPI NCOA5 MTMR3 ACY1 NFRKB ADAM11 TNFRSF25 NYNRIN GLCCI1 EMC9 PRSS27 GTF3C2 TIGD6 CDC42SE1 ZNF589
CCDC144NL PLGLB2 IL15 ZFYVE26 BLMH PDCD6 FARP2 DDB2 SNRNP40 CUL4A HIRA MMP24 SNHG8 LOC100133131 PPP6R2 RPUSD4 FKBP3 VPS37A SMCR8 PRPSAP2 RTEL1 ZNF551 EXOSC2 LOC440311 SNX15
SRSF3 BAGE REX1BD STX10 HSCB ZNF552 BRICD5 ABHD14A OPN1LW IFITM10 CHFR TNFRSF6B CPVL RPUSD2 ZNF706 EPB41L5 ATG4D PCDHA13 SAC3D1 RAB28 NUP35 IRGC AKAP12 PAGR1 MTPAP
HACL1 KLHL18 PTCHD1 CKMT1A CDK13 GATAD2B ZNF142 MIA ATP7B ZNF200 H3-3A DNAJC3-DT RASSF7 CELF1 ZXDC PGAM2 AKAP1 AKR7A2P1 COL11A2 ZNF525 RNF170 NSMAF LOC729887 DDX17 SCX
BGLAP RPS6KB2 KLRG1 NMRK1 COQ9 NSUN2 PLAGL2 TMCO6 ZNF251 ITFG2 RPL13P5 SS18L1 LOC346329 SH3GL2 PARGP1 MTHFD1L CDON PRCD SARM1 ZNF747 PRR16 CBLB HPS4 BANP EPS8L2
TRARG1 ZSCAN22 MKRN2 WHAMM HDAC8 LOC100131510 TNRC18 ZNF528 ELMO3 SEMA4C NT5C MRNIP CEP170 POLR1E CYP2A13 TTC31 LOC90834 KANSL2 ANKAR POLR3F MED17 USF1 MAP3K4 RPL36AL ULBP2
MANBA RPL12 MYO1C ARHGEF19 SMPD4 XAGE3 IQCN REPS1 LYG1 RNU12-2P DUSP12 TRIM55 FBXO27 COQ10A POP1 TPRKB PDCD2L RPS15 NT5DC2 PARL PCDHA9 AGO4 MBL1P EN2 FAAP20
ZNF491 EIF3D DCAF1 PDCD2 PPAN-P2RY11 PRSS1 ENTR1 TENT5B FHIP1A SEPHS1P1 TRDMT1 HSD17B13 ZKSCAN5 HP1BP3 AMY2A TRIM11 MRPS31 SLC16A13 AMT WDR53 LOC100288893 ZNF490 MREG SFTPA1 RGPD1
GPRIN3 ATOSA B4GALNT2 SLC6A7 PANX2 ZIC5 FAM156A RIOX1 ZNF322P1 MDGA1 ZDHHC8BP CGN CCDC116 SCNN1G MLLT10 SETD6 MALT1 SQSTM1 GLE1 POLB SRRM2 ZNF212 CALN1 LINC00304 CNTN6
MICAL3 NPIPB5 INTS11 MCM3AP AQP7 PLK1 CATSPERG SRRM3 LOC645937 RSBN1L ZNG1E GCNA GRAMD1A PLK5 BCOR ZNF524 RUNX1T1 LOC199882 HERPUD2 RFESD RIC3 ZNF90 FGF14 ICA1L TMEM39A
MAP2K3 NEURL2 PRIM1 LAMC2 SLC25A4 MDC1 DDX46 PER2 INSM1 ACKR1 BCL9L CIRBP GDF15 RASSF1 MAPKBP1 TMEM240 GSTA4 DOK4 IP6K2 APAF1 LOC100129616 MAK16 HAUS5 CBLN3 GRM4
CLDN9 LRWD1 ILKAP PALB2 EPM2AIP1 SSH1 NFYC-AS1 LAS1L OBSL1 USP49 POLL GNG13 UTP6 MSMP MAGIX ZNF444 SMTN PILRB FBXO17 RAD21 OR8B12 ARMC7 VPS53 FBXW4P1 THAP7
DVL2 RNF111 FBXO5 EEF2K SMDT1 DEPP1 TUT4 PTCD3 LOC100132147 ZNF692 CREB1 MKNK2 WDR83 IL11RA POLE PGC ORM1 NAAA SEC14L1 SEPTIN7P9 STK10 TRIM50 ATF6B INHA SETDB1
RBM5 ZNF749 ZNF32 PVR DNASE1 SPAG5 PIGS MYO19 CROCC GCOM1 ZNF57 TRIM39 ZP3 CLHC1 RPS27A MYCBPAP FOXD3 FLCN ZNF121 IER3IP1 RSAD1 FNBP4 IGFBPL1 JMJD7 STRC
NUP205 URI1 C2orf42 PCBP3 PHAX DCAF10 GCNT1 PRDM1 ISG20L2 FADS6 PCDHA1 IQCC MINAR1 ZNF844 BIRC6 ADAMTS13 ABLIM1 LHFPL4 GPR180 TRAPPC11 SIN3A ABCD4 COXFA4L3 JADE1 PAN2
SNHG17 NXPH3 SPIN3 NRG2 TPT1-AS1 CARMIL3 MST1 CLIP1 GGA1 CTBS SUGT1P3 TMEM63C INTS8 TSC1 HSF4 SHROOM3 NCK2 LYST CFP CCDC71 CHAMP1 GUCA2B ASCC1 VASH1 MTSS1
ST6GALNAC4 HEXD COQ3 GPT KRT33B ARMC8 PKLR CEP95 CNEP1R1 RPRD1B C2orf15 ZNF304 ZBTB8A H2AC8 TRNAU1AP NEIL1 JRK GIGYF1 SCAND3 RAB3IP SMC1A LOC100130100 MAMDC4 CSNK1A1 RSKR
CDC26 DCLRE1C TRAFD1 LCE2C LOC100147773 MTA1 LSM6 MTERF4 STK11 PHACTR4 SNHG7 CPLANE1 RPS11 DTX1 BAK1 ZNF236 SULT1A3 ZNF274 AGAP9 FGF9 ACD TPCN1 ZFAS1 POLR1H WASF3
RHOF JARID2 PCDHB18P PDXDC2P-NPIPB14P LGALS13 MORC3 KBTBD7 CASP3 ZDHHC18 HYMAI AP4B1 CNPY1 LAMTOR5 MIR124-1HG RNF34 DIDO1 KATNBL1 PRSS55 IRF1 TOR2A NUP160 DGCR5 SLC49A3 COX6B2 PPP1CC
STX3 DANCR GNA11 RPL5 PHTF1 SAAL1 ZNF446 EOMES SMIM19 CDK8 BAZ2A QRSL1 KHK CREBZF NPFF LOC100129917 LRRC38 SUZ12 TUBE1 TUBGCP6 SNORA70 UBN1 DND1P1 PRRT2 MIEF1
ZIK1 TMSB15B ANGPTL7 ANKRD28 DNAJC4 EWSR1 URB2 TRA2A LOC100131471 ALKBH3 SNHG1 LSM2 AFG2A RPS4X RPS5 TMEM25 UTP18 RFC3 PLEKHH3 PPP1R17 ZNF862 KRIT1 ZP2 RARS2 EVA1C
PLEKHG5 ZFYVE28 KCTD5 EPPK1 NCOA6 ATP2A3 OLFML1 RBM27 LRFN4 GNRHR2 KASH5 TMCC1 KCNJ12 IRF2BP1 VHL IFFO2 BTBD7 P3H3 KCND3 ZNF398 ADAMTSL2 TMPO USP47 ALPL RC3H1
MTNR1A CDC7 MLLT6 ZNF14 PCDHGA5 WDR91 PKD1 ORMDL1 SVEP1 ADRM1 NPIPB15 CCNB1IP1 SLC38A10 CCNJ KCNC1 BAZ1B SH3BP5 SRRM4 REC8 PPP6R3 BEND3P3 ABCG4 TAFAZZIN GEMIN2 ZKSCAN4
ERP44 GGT6 YEATS2 ECI1 ACSBG2 ITGBL1 DCUN1D2 SNHG10 MFSD6L TMEM81 DESI2 YY2 NAALADL1 H3C15 ZNF219 NANOG YTHDC1 MAML1 POLG DGKG RPIA C1orf74 MTCL1 DUSP11 ZC3H4
CAMK2N2 RPL8 COIL ALG10B AFTPH FLT3 ZNF576 MZF1 SLC52A2 ZNF148 JTB RBBP6 HMCES C1QTNF2 ARID2 ZNF770 LOC157562 CRTC1 TRMT44 FAM226A PRKCZ LOC100130093 ZRSR2 MEG3 ST18
SPMIP4 LINS1 KCNRG SYNE1 FABP7 SLC71A2 SBK1 KRT24 SLC25A43 GPSM1 KHDRBS1 FAM182A NTRK3 RIT2 ZDHHC7 SLX4 NACA2 SLC25A53 MYT1 PCID2 MRPL46 NREP RNF222 MIDEAS ZNF547
CCT2 YEATS4 MCPH1 RPS21 PCDHA5 TEKTIP1 TIAM1 DPM3 LIPT1 ZNF876P IFNLR1 ATAD3B LOC202181 GARNL3 MBD5 SYNE4 SPRY3 RBFA FLJ37201 ZBTB44 CBS TLCD4 TAF1C FANCG HMGN3
MED25 UBE2C GRIN2C CUZD1 PPA1 IDNK CYS1 DGKE MIGA2 SEC61A1 IGF2BP2 AGL BCL2A1 ZNF625 USP45 METTL23 CRAMP1 PPP1R3E CCDC183 JMJD7-PLA2G4B CATSPERE DPY19L1P1 PHRF1 EPB41L4A-AS1 ZNF620
ZNF800 POGZ CLK2P1 ZBTB48 ZNF250 RNF122 RSL1D1 NOA1 CCSER1 SMPDL3A HAUS8 GMEB1 NAT9 LETM2 NCAPH2 CRTAM ADAM17 FANCA H1-3 LZTS3 SASS6 PPP4C LY6G5B ZNF397 ZBED5
RRM2 SMU1 L2HGDH TSTD2 TMEM163 ABCC8 SPACA6 STMND1 LHFPL6 SLN CEP112 RECQL4 COX10 CHKB USP3 FASTKD1 GABPB1-IT1 CLP1 POLR2K TTC7B KLF11 KLC4 HROB SMC3 NPM1
ZBTB35 SRPK1 FNDC5 EXPH5 RETREG3 ALS2 UNC50 CAD TAS2R31 DLG1 PUS7L CBFA2T3 RAB26 PPIEL XRCC1 NUP88 ACCS GGT7 RPL7 ZRANB1 COG2 SOX4 FAM106A BICD1 SLTM
PPIP5K1 WDR90 CARS2 REPIN1 GID8 EEF1G IFFO1 CSDC2 SYTL1 ELP1 APPBP2 RALGAPA2 SPSB2 CRK CCDC110 SLC35G4 MICU2 CRTC2 LAGE3P1 TPTE KAZN ALDH1A3 UPF1 COQ8B CRY1
UNC80 MTMR14 MSL2 SLC2A8 WSCD1 ZNF134 ZNF721 TMEM198B EIF4B MED23 SGCZ PBOV1 ILF3 OSBPL2 TIA1 LINC00115 VLDLR-AS1 GDPD3 RBM38 VPS45 DENND2B INPP5E TATDN1 CNOT3 PELI2
RAB43 SETD2 TBC1D3F TRANK1 SIRT4 TIMM23 SNHG15 CLSTN3 BRPF1 PLAG1 EZH2 ZC3H18 CNBP LOC100134173 LOC100288315 ZNF460 NSUN5P1 TMEM62 CCDC93 C14orf132 SLC39A13 PTCH2 PAXIP1-DT LOC648771 STH
ZNF879 POLD1 RAF1 POLR3H TOR1B FBXL5 KAT8 ZCCHC4 KHDC4 SPATA7 VDAC3 SDHA GRM1 ZFP2 DCP1A CNOT6L ABCA5 MUS81 BAX SLC45A1 ZNF740 ZCCHC9 AQR XKR7 NAA35
ALKBH4 VPS54 ANKK1 MAGOHB PHF20 ZFPM2 SINHCAF NFKBID ABHD18 ZC3H6 PCDHGA2 CA8 ZNF154 TNFSF9 TCF4 CSTF2 NPIPB4 C1orf220 UIMC1 SHLD1 ZNF8 RRP15 ZNF699 AXIN1 CATSPER2P1
RCE1 HNRNPA1P35 BUB1B MCTP1 CHD8 PTPN18 ZNF70 AFG3L1P ARVCF KHNYN SNRPA1 FZD7 TMEM259 PCNX2 SFPQ TMEM74 TEPSIN ILF2 LINC00619 MYEF2 APMAP LINC00324 EXOSC8 GARRE1 PRR14
CARD19 ZNF776 CENPM CLK2 RBBP4 HNRNPH3 NXT1 ZBTB34 IGBP1 CATSPER2 PDCD7 ZNF83 SPDYE2B KCTD8 CTSF IPO9 ZNF840P PDCD6IPP2 ARHGAP9 ANKS3 UCKL1 ELL3 PAPOLB SMYD3 CIC
POLR3C DDX31 MAP3K3 LOC338667 PARP16 MGAT2 PCGF6 TBC1D9 CTDSPL2 ZNF671 TCEA2 EEF1D PCDHA11 ANKRD13D ETV1 MAML3 LUC7L2 NR2F2-AS1 GTPBP1 BEGAIN MBTD1 ZNF669 PSMC1P9 RPL7A TRA2B
LINC00265 EDF1 SLC26A10P EPC2 PWP1 ORM2 TDP2 HNRNPU ASGR1 CTRL FSCN3 UNC45A FUT1 NEUROD1 DISP2 CCDC148 ABHD16A LGR4 SLC44A3 SNRPE NUP210 PIDD1 SLC35A1 STXBP5L CCNG2
CPNE1 U2AF2 JUP LOC154761 SMCP EEF1AKMT2 C1orf35 KANSL1L ATN1 CCDC82 PSMA1 TRAPPC8 ZNF566 RRS1 WTIP C1QTNF3 RRN3P3 OSGEP TRIM68 TNPO3 SCUBE2 SMARCD2 H2AC25 NMUR1 RNPEP
RDH5 CATSPERQ RPL13 ANP32E EIF2B4 TRABD2B NINL LOC100133299 NUDCD1 ZNF582 SRSF1 COL27A1 IGIP TMEM178A ANP32A-IT1 ELF2 ZNF587 GTPBP2 GSDMB BCAR1 ELK4 TIGD2 LRRC37A4P LURAP1L SUGT1P4-STRA6LP-CCDC180
PRPF38B RBM4B LINC02145 PAN3 STX5 TRIM65 RPL13AP20 EXOSC9 TAS2R13 KARS1 POLG2 HNRNPA1L2 ZNF596 ITPRIPL1 QRICH1 MIR31HG IGDCC3 ZNF133 TRIP11 RASGEF1C TMEM51 NUP43 MGC27382 CDK9 PDSS2
TMEM109 SEMA6C DCAF13P3 INIP YTHDF1 TSPAN4 MPHOSPH9 MBTPS1 ZMYM5 PRSS3P2 DHRS13 TPTE2P6 PLCH2 SLC7A5P2 CECR2 MXD4 C11orf58 UNCX THOC2 DFFB MYO15A AKT2 CHAF1B ZNF140 RGS11
ADAMTS5 TOP2B PCDHGB6 ZNF677 RPL14 LOC644135 FUT4 ZNF823 STARD9 ENO2 COL7A1 COL13A1 EYA3 ZNF461 RALGAPA1 KLHL3 SNRPD1 CDK5RAP3 SMG1P1 MTHFR HDAC10 ZNF75D USP39 ST7L LOC401805
COLEC11 SRSF6 ESCO1 METTL17 TRAPPC9 CBLL1 TMEM128 ZGLP1 EXOSC10 WIPI1 NAE1 PILRA ZFC3H1 MSANTD2 PRR35 HARS2 LOC401127 THUMPD2 SUFU EP300 SPEN-AS1 ZNF784 TAS2R14 TMEM18 H3Y1
CCDC12 DHX16 KRTAP12-2 ZNF17 FAM184A SRCAP CHGB KCTD2 PGM2 EFCAB7 POM121L8P SCAF4 SVBP CFLAR FGF20 ZBED4 RIOK3 UBN2 NSUN5 PRSS3 PRSS22 CYP2R1 USP42 TMEM145 PLVAP
PTPN2 NOP53 TBC1D2B ORAI3 SZT2 POM121L1P SLC26A2 LAMA5 LRRC75B ZNF875 EML3 BMP1 PAXX KRABD3 PDRG1 CHTOP AMIGO1 RPS6KA4 NARS2 ATP6V0A2 PPP2R1A MSRA RPL9 PDLIM3 PER3
TRAPPC2 PKN1 SDHAP1 SLC26A6 APBB3 CHD7 CYB561D1 S100PBP KLHL20 XYLB RELN ZNF835 FSTL5 PDE9A CD164L2 NR2C1 DNMT1 BDH1 WRAP73 ZSCAN9 HINFP PSMD9 TET3 RLF LOC649294
HNRNPA1P33 RGL2 ZIC3 NPRL2 NFIX ING2 PPFIA4 ZNF268 EEF1A1 STAG3L1 THAP1 RCAN3 LDLRAP1 RALGDS USP48 APBA3 CCNQP1 MGC70870 SUN1 ANKMY1 CHAD LOC100289230 SNRNP35 ZNF586 PPWD1
LGR6 TRIM46 THRAP3 MATCAP1 NTF3 MATN1 ANK3 CCNP FLRT3 LOC100128398 TLR9 IARS1 PISD PVRIG ZFP91 BTBD3 ZNF44 PPRC1 LEKR1 ZNF562 DXO CD209 SNAPC4 RNF144A MBLAC1
HNRNPA1 THOC5 MACROD1 C9orf72 HIPK1 OTOP3 FAM13A KRI1 SETD5 HNRNPDL ZIC4 EID2B ZNF345 TRMT61B TENT4B HYCC2 RBP5 CFAP298 ZNF12 MRM2 NFKB1 COG6 ZNF792 H2AC4 MCF2L
CCDC107 SETBP1 SNX11 ZNF789 TEFM HDAC3 PGCKA1 ZNF454 PPIL2 MED1 NVL COLGALT1 HMGXB4 ZNF28 DRAP1 HPCAL1 NUBP1 MAP3K12 ERGIC2 ZHX3 BPTF H3C13 TAS2R30 MYH3 DISP1
GNRH1 MAB21L1 EIF3E SYNE2 CDH15 NXF1 TM9SF2 IKBKB KMT2B PLA2R1 ATF1 NKTR UBXN1 RFXAP ARID3B ZNF660 USP27X FCF1 SLC38A9 MCM6 FMNL3 SLC10A2 EFCC1 PNISR LOC284926
LSM1 POU2F1 XKR6 ZIC1 FUT2 RNF207 COQ8A EDRF1 P3H1 CCNJL SNRNP48 PKNOX1 ZCCHC14 ALDH1L2 PIP4P2 FANCI WAC TTLL1 SOCS7 SLC71A3P ST7-AS1 NUP54 ZNF182 TBP ZFAND1
ZNF670 LOC643441 CTDSPL RFWD3 LINC00999 TMEM35B CRY2 HNRNPUL1 C3orf62 GAS5 KCNK1 RFX7 LOC100131289 TCTN2 OBSCN PYDC1 ZNF627 OR4A47 ZNF654 HNRNPA0 ASB7 LOC643201 KCTD6 RBM7 PDE4DIP
UNKL CCDC57 ZNF320 CNPPD1 DAB2IP NRIP2 PCM1 ANAPC10 ABTB1 MRPS34 BFAR IDUA ANKRD49 DPH6 GLRX FIMP1 TEP1 MOV10L1 CYB5R4 MORN1 AARD SRGAP3 FUS ALPI SNIP1
NUP85 PARD6A C20orf204 SIAH2 TCEANC HDX TAS2R4 SHF CA1 CACNG2 NRF1 MMADHC SLC22A5 EPC1 NAB1 ZNF281 MTHFS REV1 MYNN POMT1 HNRNPM TARDBP CAMK4 CASTOR3P SCNM1
SMCHD1 SPECC1L PTBP2 PCGF1 PTCH1 SF3B3 TBC1D3 CEP57 PRIM2 DCAF15 HDHD5 ATAD5 ZSCAN16 DYNLT2 TSPAN1 ACP7 BLOC1S4 ZNF761 LINC02210 TTC17 CCDC73 ULK3 MED13L PI4KB LOC100287497
PROSER1 HEATR6 AKAIN1 FANCM PCDHGC4 POLE3 ANAPC16 PLEKHO1 NBEA PRUNE1 CCDC85C EPG5 GAREM1 PWARSN KRTAP26-1 IQSEC3P3 RPS10 GPATCH8 KRTAP1-4 DDX55 TLL1 POLN PDIA2 MIS18A RPL3P2
NKIRAS2 LHX1 PCNA GABRD MFAP3 PHKG1 FPGS SCYL3 ALDOC LRRC37BP1 RPL27A MMP21 ZNF549 PHC2 FBXO4 CA4 ADAM9 IRS1 VPS29 MTCL2 SUV39H2 NEMP1 TNKS2 GABARAPL2 PCOLCE
ZNF493 RPL6 ADAMTS18 MBIP ZNF611 GNL3L SRRT PKN2 TADA2A NT5C1A LINC00473 PFAS CACNB4 METTL25 H3-3B MLXIP TIAL1 RAB24 SUCLG1 CUL7 ZNF768 IFT38 ZNF136 BTN2A2 STARD5
XIST RPL4 RNF148 ANKRD39 TXNDC11 GOLGA2P10 MEGF11 ZNF445 TAF4 LOC729317 CDC25B ZNF821 USP28 AOPEP ZNF232 GINS2 GPR137C ZNF222 LINC00526 PPARG ASPHD2 THAP11 SYCE2 INAFM1 ZUP1
ZNF662 SCRN2 GPX7 MGA SLC35F4 CHTF18 GINS1 SCLT1 CELF4 FOXN3 ANKRD12 MACF1 CPSF6 RNF146 GPR135 FRMD8 DCUN1D3 PCCA PIM1 RYR1 ATL2 NFATC2IP HNRNPA3 MIOS ZNF451
POU2F2 PTEN ZNF581 ZNF383 AARS2 TLCD3A AASDH ZNF785 FAM222A-AS1 ZBED8 PDE3B ZFAND4 LXN ZNF143 PDS5A JAGN1 NUP98 SPINK6 SLC27A3 SPTBN4 NAIP NAA16 CASP8AP2 PKIB ELMOD3
BOC KDM8 CACNA1A TRPV1 WTAP PDZD7 CYP26B1 RARG FOXJ2 FBL ZNF567 KPNA6 GOSR1 PIGL RAB27A SUGP1 ZSCAN26 PRO2012 DAND5 PPP2R2D VWCE RAD54L2 ARF6 MTRF1 SLC9D1
CADPS2 CPSF4 SLC26A5 KCNJ11 STAG3L4 DKFZP586I1420 DGKD ZSWIM5 AMBRA1 STK17B SCMH1 SS18L2 TULP3 MCM3AP-AS1 PCDHGB3 DPPA5 MNMIP1 CDIPT SPEN UBAC2 MED12 VPS16 ZNF335 CTBP1 COQ6
TIMM44 RACK1 CCNI BTBD17 RAPGEF6 GTF2F1 MARK3 PCBP4 DUSP5 CC2D1A HSFX1 ZNF384 SNAPC2 ZBED8L LYN C17orf58 KCTD14 USP36 PLEKHM1 ANKZF1 WHR1 ARSK DNLZ LCOR TMCO2
HDAC6 ELP4 NUCLEOLIN BTG1 CHD9 SYCP3 ATAD3A LOC100133091 ADCK5 DRAM2 SLC26A1 PMS2P4 TRIM17 NDST2 ITPKC ARRB2 NUP153 DEPDC1 ZIC2 ADPRM PRRT4 SLC9A8 ARID4B PLXNB2 GCHFR
ATP5MG WDFY3 BAZ2B AMDHD1 SMG1 MTERF2 LOC730268 LOC100132261 LRRC26 GRM6 LIN37 HNRNPH1 ENTR1P2 ADAMTS2 ZNF563 UBTF CDH22 TMEM61 APPL1 NR3C1 SSH3 ZNF282 KCND2 SETD1B NGLY1
MORC2 PRXL2C PPHLN1 CBLN1 FBXO31 ELOVL3 TOP6BL CCDC144A LOC220729 RPAIN SLC68A1 SHARPIN CCZ1 RNF215 DUSP10 RRN3P1 ZNF561 FANCC SETD1A LRIG2 INPP5J ZNF738 GEMIN4 KDM4C RPL13AP6
SLC41A3 TIGD3 NIPAL3 BAG3 PRAC1 DIP2C TDRD6 ASH1L-AS1 GPRC5C KAT5 NHEJ1 EED RBM39 POMGNT2 KDM2B PPP4R3A SYCP1 RPL18 SLF1 LOC100129492 ILF3-DT DOP1A ALG2 PDXDC1 HACD1
CIART HELZ PKD1P1 ANKRD36B FMR1 CNOT2 ZNF629 ZNF573 MRI1 MEIS1 GBA2 PIP5KL1 DTYMK E4F1 PYCARD CALML4 PHF2 ZNF773 YAE1 COMMD3 SP2 SH2B1 YJU2 MAPK7 HOMER3
PARP2 ZNF266 AMER3 CWF19L2 ALS2CL CSKMT PTPRR SRFBP1 ANP32AP1 ATG2A ATAD2B GUSBP3 SPHKAP FCSK WFDC1 TRMT10B TCF19 DGAT1 ANKRD18B MEPCE TGS1 FASTK DCLRE1B NFIA GTF2A1
SALL2 FAAP100 TARBP1 COX17 NOP14 CENPT SLC36A1 PAX6 SLC22A31 MBD6 PLD2 AKAP8L LOC728100 CERKL PHF19 PHOX2A FRMD6 KLF9 PANK2 GRIK2 CCT4 MED30 NPEPL1 LIMA1 SEMA4G
TSLIG1 NEU1 MYO18A GON4L CLPP LINC00597 TSC2 CAPN7 TUB DHX9 COL8A2 FKBP14 NUDT16L1 XRRA1 ZNF564 ABL2 CNTLN MTNAP1 CRYZL1 MAVS PDIK1L DUS1L PAG1 RBMX SHPRH
PRPH ZCCHC8 PPT2 MITD1 OCM2 TSLIG3B TAS2R20 GRID2 TRPM7 GALNT9 AEBP2 NOVA1 MAIP1 NRXN3 SNRK SNRNP200 DDX39A AKAP9 XPA RNASEH2A ZNF681 NSD1 MYCBP B4GALT4 RDM1
STK38 NBPF15 RSBN1 HEXIM2 ZNF653 TRRAP PDK2 NR2E3 KIAA1614 SENP7 GNB3 LOC100287049 SGF29 PSIP1 BCL9 CLEC4A SLIRP-OT1 NUP58 RBFOX3 IRF3 C20orf203 PKMYT1 HSD3B7 PIAS3 RPL21
ZDHHC13 AGAP4 EEF1DP3 TNK1 NFX1 BRWD3 LPCAT4 SYCN SRSF10 PPM1H DHRS12 GABRA6 DEPDC5 FIZ1 TPM4 NSMCE4A CLUHP3 PGBD3 TVP23C LMBR1L DCAF12 TPRN CARD17P PKD2L2 ARAF
TPCN2 SRCIN1 ERCC3 LOC728637 TELO2 RINT1 KCTD11 RPL10A MLX RBCK1 CCDC88B SMN2 SRSF11 MAPK14 MYLK3 MCEE CXXC1 ZNF772 IFT46 LYSMD1 SCNN1D CTDSP2 SPPL2B FAT2 ZNF778
DNAAF2 RCOR3 ZNF292 PRPF39 CEP85L THOC3 PIAS4 ZNF514 PCMTD1 DEGS2 PTCD1 ZNF324 PDE1A BAG5 REL SEPTIN12 PSMF1 LMNB1 KPTN NADK SMC5 HLTF MCM8 WDR18 EDEM2
CORO2A TSTD3P ZC3H11A STEAP3 NAA60 RAB37 CD2AP MAP3K6 PWWP2A LRCH3 ZNF816 NPDC1 PC RPL10 CHD1 PLCG1 RALGAPB PCDHB15 KIAA1586 TFB2M CXXC5 PPM1A SLAIN2 CHIC2 CEP131
TRIM74 PRDM10 LENG8 GPR162 NR2C2 SMG1P7 ZFTRAF1 NUAK2 HNRNPD EML5 CCNL2 MAPT-AS1 CTCF NRBP1 SH3BP1 TMEM120B WASH3P PDPR FAABTP GKAP1 RPS6KA5 KRT18P55 COX20 ZNF440 PCK2
LOC100287430 NPM1P39 PORCN SND1 GFRA4 LIG3 RESF1 ENKD1 ARFGEF3 GANAB CPN2 FZD10-AS1 RBM10 DHPS GYS1 ZNF605 PCGF3 FBXL20 ZNF534 DDX11L5 KRTAP4-2 LRRC66 KDM4B MPG KRT8
SCAF8 OXSR1 RNF103 GTF3C5 USP1 TMUB2 CDK11A SIRT1 CEP128 NDUFB11 TAF2 CREBBP LOC643630 NALF2 DRG1 LLGL2 PUS7 ECSIT HID1 ALOX5 ZSWIM1 IQSEC3 H2BC15 TDG RPL37A
GCN1 RPL10L JPH4 AIP ATP1B3 ZNF578 ANKHD1 KDF1 WASH2P DHX35 SLC1A6 KDM1A PSG3 B4GALNT4 KIF25 OR6N1 HAUS1 LINC00312 MCMBP TONSL LOC100287825 TNFRSF11B FBXO21 TENM1 TOP3B
SMIM20 MAPK9 NR2F6 ZNF793 ASXL2 CA10 NEUROD2 NCOR1 ZNF600 MAU2 PHC1 ZBTB25 SPATA9 LOC440180 LTA4H RBIS RMND1 RPL35A DHRS1 ZNF641 SPTB SMA4 OVCA2 MGAT4B SDF4
RIC1 SLC37A3 TRIM28 UPF3B CKMT1B MYL4 PCBP1 CDKN1B FAM50B GNPDA2 POLA2 LSM14A WRNIP1 OR10K1 CCNL1 GRIA4 UBA2 TAS2R5 USP19 VTN KLHL22 ZNF23 ASB8 DSCR10 PNN
POU5F2 ARID3A DIS3 TEX10 IFRD2 KRTAP5-6 MARCKS TUBA3C ARSG RCHY1 C18orf15 RBL1 POLR2H SFT2D3 EIF2B1 SLC8A2 RRM1 HNRNPAB RPL34 ZMYM6 TIFA ABHD14B CTSK PCDHGB7 RPS8
CYGB RXRB PMS2P9 PMS2 TCAIM GPHRB ZNF280C NKX2-1 BMS1P1 AK4 PPP2R5B HDHD3 NKAPD1 TMEM218 CEL ARL17A ZNF30 FAM153A ZNF468 RPL13AP5 CCT7 RANBP1 ARHGAP29 LIN7C RNF40
TMPRSS9 XPO1 ZNF599 TPR DBIL5P ZNF644 TIGD5 RMND5A MACROH2A2 MIX23 LOXL2 ZNF3 TMEM106C P2RY11 KRTAP10-3 NRIP1 ZSWIM9 FAM153B ELAVL3 VIPAS39 IDI1 BEND3 KDM5C ZNF702P HMGN2
RRH IGLL1 C5orf46 TMEM209 EMD FRAT1 DCAF8 PSMD6 PPOX UBR4 SART3 C1orf56 C12orf57 PRPF3 MON2 FLII ACAD9 JMJD6 ICE2 GIT2 CLEC11A INTS4 OBI1 CSNK2A3 MSI2
TMED3 INTS10 DHRS4L2 SH2D6 CHRD ATP11B USP21 LOC441728 UBAC1 LOC100240734 TCEAL6 IGHMBP2 GALNT18 PMS2P3 IGSF21 SFXN2 COL22A1 LRRN4CL MAN2C1 PPP1R13L SELENOK CLEC18B MAB21L4 EPB41 RNF212
DACT1 ZNF439 PM20D2 NEBL SNX14 GALNT7 DDX56 GPR83 LSM5 CXCR2P1 SF3A3 NR1D2 ERGIC1 CUL3 C2CD5 KLK10 PLPP6 RIOK2 CASQ2 NTM NRG4 TSPAN18 RPL21P44 GPATCH1 CSPP1
LOC100128361 SPEM2 ZNF782 RAX CDPF1 COA1 RBFOX2 CEP78 TBC1D3P5 NANOGP1 ODF4 TRIM9 ZNF500 KLHDC2 XRN2 ZNF557 CABLES2 CCDC28B CST6 DHX29 POGLUT2 PURA PHAF1 MCU DNAJC30
SNRPB AMH KRABD1 USP32P2 LSM7 PCF11 COMMD2 PRPF6 ZNF34 PHIP SRPK3 TRIT1 R3HCC1L KRTCAP3 MMP9 RAB12 LAMB1 HPX CEP76 SLC20A1 CENPVL1 ZNF786 PPP1R35 LOC729222 CLCN2

Set: VIIIA
